Submucous cleft lip
Homo sapiens, Human Phenotype Ontology gene annotations

A cleft of the lip with overlying mucous membrane.

Identifier: HP:0009101
Synonyms: Submucous labial cleft
Parent terms: is a Microform cleft of the upper lip

Genes with this phenotype in their diseases (1):
- GPC3 (glypican 3): Simpson-Golabi-Behmel syndrome type 1 (OMIM:312870)
